Organism: Homo sapiens
Source: Enrichr library Rummagene transcription factors
Set type: gene sets mined from supplementary tables of open-access papers
Resource: https://rummagene.com/

Genes (40):
OPA3, DUSP2, KLF13, CD3E, ZFPM1, STAT3, SOCS1, MSI2, CAMK2D, RUNX2, ZBTB16, NLGN4X, SPEF2, CCND3, RPS17, PRR5, FKBP5, CFAP299, ZKSCAN2, RPS26, PRPS1, TAMALIN, CROCC, NPAS2, IKZF1,
DLEU7, NLGN4Y, SMAP2, RPS26P11, GPATCH8, SYTL3, CXCR4, KIF3C, RIN1, ARHGAP8, GMDS, CWH43, ACSBG1, ARHGAP1, CDK15

Gene set: PMC9973477-2021 280405 vanderZWET TABLES1 SUPPL.xlsx-NR3C1 Meme 1-Gene Name NR3C1
Study: PMC9973477
